# DNA biosynthetic process

Organism: Schizosaccharomyces pombe
Source: Gene Ontology annotations
Aspect: biological process
Evidence codes: IC inferred by curator; IEA electronic annotation

The biosynthetic process resulting in the formation of DNA.

Genes annotated directly (1):
- adl1 (DNA ligase): involved in, IC; IEA

Genes annotated directly: involved in, IEA (5):
- lig4 (DNA repair ligase Lig4)
- cdc17 (ATP-dependent DNA replication ligase Cdc17)
- pog1 (DNA polymerase)
- cdc20 (DNA polymerase epsilon catalytic subunit Cdc20)
- cdc1 (DNA-directed DNA polymerase delta subunit Cdc1)

Complexes and other annotated entities (2):
- DNA polymerase delta complex: involved in, IEA
- DNA polymerase epsilon complex: involved in, IEA

Further genes annotated to more specific terms (24):
rad50, mgs1, pof8, trt1, gnr1, pcn1, rad8, cdc6, rev1, rev7, est1, tpz1, kpa1, cdc27, gar1, ccq1, rev3, ssb1, pol1, eso1, dpb2, wss1, pol4, cdm1

Identifier: GO:0071897
Synonyms: DNA anabolism; DNA biosynthesis; DNA formation; DNA synthesis
Parent terms: is a DNA metabolic process; is a nucleic acid biosynthetic process
Child terms with annotated genes: DNA synthesis involved in DNA repair (6); RNA-templated DNA biosynthetic process (9); DNA synthesis involved in DNA replication (10)
